Organism: Homo sapiens
Source: Harmonizome dataset HMDB Metabolites of Enzymes
Set type: metabolite
Association: protein-metabolite associations by manual literature curation
Measurement: association by literature curation

Genes (80):
- PIGA (phosphatidylinositol glycan anchor biosynthesis class A)
- PITPNB (phosphatidylinositol transfer protein beta)
- PLCE1 (phospholipase C epsilon 1)
- PLCXD2 (phosphatidylinositol specific phospholipase C X domain containing 2)
- PLCB3 (phospholipase C beta 3)
- PLSCR3 (phospholipid scramblase 3)
- PIGQ (phosphatidylinositol glycan anchor biosynthesis class Q)
- INPP5D (inositol polyphosphate-5-phosphatase D)
- ATP8B1 (ATPase phospholipid transporting 8B1)
- ATP11A (ATPase phospholipid transporting 11A)
- PIK3C3 (phosphatidylinositol 3-kinase catalytic subunit type 3)
- PLCH1 (phospholipase C eta 1)
- PITPNC1 (phosphatidylinositol transfer protein cytoplasmic 1)
- PLCXD1 (phosphatidylinositol specific phospholipase C X domain containing 1)
- PIGB (phosphatidylinositol glycan anchor biosynthesis class B)
- PIGT (phosphatidylinositol glycan anchor biosynthesis class T)
- PIK3CB (phosphatidylinositol-4,5-bisphosphate 3-kinase catalytic subunit beta)
- PTDSS1 (phosphatidylserine synthase 1)
- PLSCR5 (phospholipid scramblase family member 5)
- PIGU (phosphatidylinositol glycan anchor biosynthesis class U)
- PTDSS2 (phosphatidylserine synthase 2)
- ATP9A (ATPase phospholipid transporting 9A)
- PIK3CD (phosphatidylinositol-4,5-bisphosphate 3-kinase catalytic subunit delta)
- PIP4P1 (phosphatidylinositol-4,5-bisphosphate 4-phosphatase 1)
- ATP11B (ATPase phospholipid transporting 11B (putative))
- PIGY (phosphatidylinositol glycan anchor biosynthesis class Y)
- PIGH (phosphatidylinositol glycan anchor biosynthesis class H)
- PIGG (phosphatidylinositol glycan anchor biosynthesis class G (EMM blood group))
- CAVIN2 (caveolae associated protein 2)
- PIGO (phosphatidylinositol glycan anchor biosynthesis class O)
- PLCXD3 (phosphatidylinositol specific phospholipase C X domain containing 3)
- PIGN (phosphatidylinositol glycan anchor biosynthesis class N)
- PIGL (phosphatidylinositol glycan anchor biosynthesis class L)
- PLA1A (phospholipase A1 member A)
- PLCB1 (phospholipase C beta 1)
- PREX1 (phosphatidylinositol-3,4,5-trisphosphate dependent Rac exchange factor 1)
- PTEN (phosphatase and tensin homolog)
- TPTE2 (transmembrane phosphoinositide 3-phosphatase and tensin homolog 2)
- ATP11C (ATPase phospholipid transporting 11C (ATP11C blood group))
- PIGF (phosphatidylinositol glycan anchor biosynthesis class F)
- PIGC (phosphatidylinositol glycan anchor biosynthesis class C)
- PLCD1 (phospholipase C delta 1)
- ATP8B2 (ATPase phospholipid transporting 8B2)
- ATP8A2 (ATPase phospholipid transporting 8A2)
- PLCH2 (phospholipase C eta 2)
- PIK3CA (phosphatidylinositol-4,5-bisphosphate 3-kinase catalytic subunit alpha)
- PIGV (phosphatidylinositol glycan anchor biosynthesis class V)
- ATP8B3 (ATPase phospholipid transporting 8B3)
- PLEKHA8 (pleckstrin homology domain containing A8)
- ATP8B4 (ATPase phospholipid transporting 8B4 (putative))
- PIGW (phosphatidylinositol glycan anchor biosynthesis class W)
- PLCG1 (phospholipase C gamma 1)
- PLSCR1 (phospholipid scramblase 1)
- PLCD4 (phospholipase C delta 4)
- PLCB2 (phospholipase C beta 2)
- PISD (phosphatidylserine decarboxylase)
- PIP4P2 (phosphatidylinositol-4,5-bisphosphate 4-phosphatase 2)
- PIGM (phosphatidylinositol glycan anchor biosynthesis class M)
- PITPNA (phosphatidylinositol transfer protein alpha)
- PLCZ1 (phospholipase C zeta 1)
- PLTP (phospholipid transfer protein)
- PIGZ (phosphatidylinositol glycan anchor biosynthesis class Z (Gwada blood group))
- PITPNM3 (PITPNM family member 3)
- INPPL1 (inositol polyphosphate phosphatase like 1)
- PIK3CG (phosphatidylinositol-4,5-bisphosphate 3-kinase catalytic subunit gamma)
- PIGX (phosphatidylinositol glycan anchor biosynthesis class X)
- ATP10A (ATPase phospholipid transporting 10A (putative))
- ATP8A1 (ATPase phospholipid transporting 8A1)
- PLCD3 (phospholipase C delta 3)
- ATP10D (ATPase phospholipid transporting 10D (putative))
- PLSCR4 (phospholipid scramblase 4)
- ATP10B (ATPase phospholipid transporting 10B (putative))
- ACAP1 (ArfGAP with coiled-coil, ankyrin repeat and PH domains 1)
- PLSCR2 (phospholipid scramblase 2)
- PLCG2 (phospholipase C gamma 2)
- ASAP1 (ArfGAP with SH3 domain, ankyrin repeat and PH domain 1)
- PITPNM2 (phosphatidylinositol transfer protein membrane associated 2)
- PLCB4 (phospholipase C beta 4)
- PIGS (phosphatidylinositol glycan anchor biosynthesis class S)
- PITPNM1 (phosphatidylinositol transfer protein membrane associated 1)

Set: PIP(16:0/20:1(11Z))
Link: http://www.hmdb.ca/metabolites/HMDB09927
